DNA replication, synthesis of primer
Homo sapiens, Gene Ontology annotations

The synthesis of a short nucleotide polymer using one strand of unwound DNA as a template. The product is usually a RNA molecule between 4-15 nucleotides long that provides a free 3'-OH that can be extended by DNA-directed DNA polymerases. In certain conditions, for example in response to DNA damage, some primases synthesize a DNA primer.

Identifier: GO:0006269
Parent terms: is a RNA biosynthetic process; part of DNA-templated DNA replication
Aspect: biological process
Evidence codes: IBA biological aspect of ancestor; IDA direct assay; IEA electronic annotation; ISS sequence or structural similarity

Genes annotated directly (6):
- POLA1 (DNA polymerase alpha 1, catalytic subunit): involved in, IDA PMID:2175912; IDA PMID:27019227; IDA PMID:8026492
- HELB (DNA helicase B): involved in, IDA PMID:12181327
- PRIM2 (DNA primase subunit 2): involved in, IDA PMID:8026492; IEA; ISS; IBA
- PRIMPOL (primase and DNA directed polymerase): involved in, IEA
- POLA2 (DNA polymerase alpha 2, accessory subunit): involved in, IDA PMID:8026492; IEA
- PRIM1 (DNA primase subunit 1): involved in, IDA PMID:26975377; IDA PMID:8026492; IEA; IBA
